Factor: epc-1 (Enhancer of polycomb-like protein)
Organism: Caenorhabditis elegans
Source: ChIP-Atlas target genes
Method: ChIP-seq peaks within 1 kb of the transcription start site, averaged over public experiments; at most 1,000 genes are listed

Genes ranked by mean peak score (1000):
rpl-35, vps-39, dnj-11, F38A5.2, sas-5, piit-1, pgap-1, ima-1, dvc-1, spn-4, spe-39, imp-2, enpl-1, ubr-4, ssb-1, sre-1, B0495.9, rnf-121, C16C10.4, hsp-60, Y22D7AL.10, ubc-9, F29B9.7, F29B9.5, spe-48,
spgt-1, fld-1, dnj-29, ndua-2, suds-3, rmh-2, ccdc-47, F54D10.5, F54D10.4, madf-8, gsr-1, smg-2, haf-6, pbs-3, plrg-1, R148.3, rpl-14, F39G3.3, gtnt-28, nmad-1, hach-1, pvf-1, Y39A3CL.7, sec-6, bmy-1,
F09E5.11, srh-24, sao-1, algn-13, R10D12.13, hyls-1, hpo-9, rtfo-1, K09G1.1, ears-2, uncp-18, npp-8, mrpl-39, gly-7, atp-2, C34E10.12, C34E10.10, K05C4.7, klp-18, cogc-2, rps-28, Y41D4B.4, ucr-11, tre-1, dad-1,
nrd-1, eaf-1, unc-85, F37F2.2, rnp-6, rde-10, atx-2, ecps-1, gly-13, B0416.7, Y39B6A.34, nol-53, pbs-5, F10E7.2, atg-18, rpn-7, F49C12.9, W02D3.4, W02D3.13, mlcd-1, ril-1, hda-1, ven-1, npl-4.1, F59E12.6,
F59E12.15, F41H10.3, math-33, erfa-3, usp-4, rps-27, picd-1, swsn-3, dlst-1, C46F11.4, rab-19, lsm-3, Y62E10A.23, Y62E10A.20, fbxc-44, C16A11.2, krr-1, gei-6, tasp-1, rnf-113, K01G5.10, T22F3.2, Y54E5A.5, ran-3, C26D10.3,
mec-6, npl-4.2, eif-3.L, cdk-12, mog-5, fbxl-3, ubxn-6, eif-1.A, H06H21.37, F44E7.4, T26A8.4, pdtf-1, cpf-2, hsp-6, C37H5.5, tads-1, znf-207, mtch-1, F43E2.1, uba-5, clec-53, taf-10, K03B4.2, smn-1, klp-16,
hxk-2, cdk-9, riok-2, rrsr-1, ubc-6, aka-1, aakb-2, Y47D3A.14, cyn-11, T01B7.5, T01B7.13, C55A6.10, C55A6.1, nuo-5, Y45G12B.2, spcs-2, mrg-1, ruvb-1, tfg-1, tdpt-1, mrps-23, prp-40, phip-1, cids-2, npp-18,
set-25, T02E1.2, vha-9, clpp-1, mtss-1, mig-22, lsy-13, gtsf-1, him-17, let-504, srrt-1, teg-4, spt-16, F09E5.8, lelo-2, Y48G10A.2, nssp-37, Y76B12C.6, usp-48, F30A10.9, F20D12.12, mmab-1, arf-6, Y116A8C.9, rpl-9,
lpd-7, mdf-1, his-41, clec-264, ndua-1, F31D4.5, nmy-2, T22C1.1, vps-50, cey-4, mcm-3AP, arle-14, abi-1, B0336.13, tag-30, let-92, ech-2, mcrs-1, atp-1, W04A8.6, xpf-1, tars-1, kel-1, czw-1, eco-1,
chat-1, ubc-7, tbg-1, rpac-19, spd-5, npp-6, tag-272, kbp-5, ndua-13, sec-61.A, rps-18, mrps-34, cisd-3.1, ZK973.11, ZK973.1, ubc-12, nhj-1, rbm-3.2, rbm-3.1, lmtr-3, atp-5, strt-7, vps-24, rnh-1.0, pigb-1,
eif-1, Y53C10A.6, sec-61.G, F32D8.7, F32D8.13, F58D5.5, T09F3.2, sftd-3, ndub-3, sec-62, ZK858.6, Y20F4.4, ubql-1, pdi-3, gldi-8, epc-1, Y111B2A.12, uaf-2, itsn-1, F07H5.13, cacn-1, F44E5.4, F13H8.2, him-6, pgk-1,
hcp-4, abcf-2, T27E9.2, pak-2, C45B11.9, C45B11.8, mel-46, F13H8.8, hsp-3, C15H9.5, crt-1, aars-2, iff-2, F54C9.14, ent-6, F36H2.6, F36H2.4, snpn-1, ivd-1, teg-1, mcm-10, elb-1, Y41C4A.9, Y41C4A.11, patr-1,
dna-2, ragc-1, Y24F12A.1, acl-3, ndub-6, vdac-1, R05G6.5, dot-1.1, try-5, tos-1, trd-1, ent-1, ZK809.5, cbp-1, atp-3, F27C1.2, zfp-3, cup-14, ndub-8, rab-5, nmat-2, luc-7L, vha-2, vha-1, sqv-3,
znf-593, wdr-48, sel-5, F35G12.12, eif-2D, ndub-5, cept-2, rpl-10a, Y71F9AL.9, Y71F9AL.12, vps-51, lin-35, ubxn-4, cyy-1, use-1, spe-5, pas-3, chp-1, clec-104, ciao-1, spat-1, let-70, klc-1, atg-7, F57C2.5,
ppm-2, tag-340, qars-1, nhl-2, glr-6, pcf-11, sec-24.1, snx-13, set-16, drr-2, kin-35, vha-16, rab-1, C39F7.5, rpa-2, hrpa-1, mcm-4, spr-1, snap-1, mus-101, F37D6.3, ucr-1, ddx-15, tub-2, scm-1,
Y71G12A.5, mel-28, enu-3.2, rfc-4, eef-1A.1, vha-12, lin-23, nhr-142, F44E7.9, asb-2, lem-2, vha-3, vha-11, Y38F2AL.12, sym-4, ash-2, nosr-1, rab-7, mex-1, W03C9.5, vps-32.1, icd-1, C56C10.7, cox-5A, aman-2,
F58H1.3, exc-14, vha-8, C17H12.2, fbxa-120, C33E10.10, hrpr-1, nsf-1, adr-1, ech-5, F56B3.11, madf-2, mzt-1, enu-3.3, ttc-4, cdc-14, C17G10.13, C17G10.1, rpl-19, C09D4.6, C09D4.4, icd-2, lin-36, isp-1, islo-1,
cdc-48.1, C06A1.6, pqn-20, rplp-2.1, etfm-1, ztf-7, rps-16, mut-15, fib-1, spin-4, rsp-3, mig-5, cct-1, tba-2, C47B2.2, pqn-70, clpf-1, Y25C1A.8, cpt-2, C08F8.9, gla-3, dhs-3, tba-1, cox-5B, pqn-53,
hsp-1, clec-196, dhod-1, cytb-5.2, pola-1, Y47D3A.1, spe-45, rps-23, dpm-3, pfd-1, F01G4.6, C08F8.2, epn-1, Y41D4A.6, Y41D4A.4, rps-19, hsr-9, toc-1, daf-41, zipt-9, tag-267, tag-266, zipt-1, psf-2, cyc-1,
rpn-3, hsp-110, mai-2, C09E7.7, xbp-1, cts-1, myrf-1, grld-1, cox-6C, vig-1, bet-1, nxf-1, cls-2, R107.5, C15H11.11, eef-2, clsp-1, cox-6B, nduc-2, Y71H2AM.20, lgc-26, cct-8, Y55F3AR.2, rfs-1, fbxl-1,
trap-3, sec-61.B, trap-2, ile-2, tbc-9, seld-1, ptps-1, ain-2, vha-14, mdt-8, Y62F5A.12, Y50D4C.5, sup-35, Y48A6C.4, B0546.4, ctns-1, cdc-48.2, C09E9.1, C26H9A.3, F58F12.1, hsp-16.41, hsp-16.2, W03D8.3, slc-36.4, rab-6.1,
bath-40, attf-2, F09G2.2, ska-3, rps-12, F54E7.9, acly-2, mtm-3, zip-1, Y18D10A.4, gei-4, ceh-88, spcs-3, K12H4.6, K12H4.5, K12H4.3, ccdc-12, Y69A2AR.18, rps-24, T07A9.14, imb-3, psf-1, dtmk-1, R53.4, zip-4,
nol-58, npp-9, golg-4, F59A2.5, rps-21, R04F11.5, R04F11.3, R04F11.2, uri-1, mdt-18, rps-20, ekl-4, Y105E8A.14, phb-2, sar-1, let-607, frm-7, F55C5.17, rbm-39, copb-2, atg-3, enu-3.1, smrd-1, micu-1, Y67H2A.2,
simr-1, C06A5.3, vha-17, F49C12.12, rbm-12, Y106G6D.5, lgg-1, rcor-1, ntl-3, unc-14, app-1, mcm-7, hpo-18, figl-1, prp-19, emb-1, K10D2.5, C34C12.9, cpsf-1, rfth-1, ZK180.8, pqn-59, rae-1, rab-18, par-2,
kbp-4, eif-3.C, K08D8.6, K08D8.1, chaf-2, Y71G12B.30, tbcd-1, rpl-3, pek-1, rpl-36A, nuo-1, nbs-1, C09H10.4, gex-3, Y38A10A.7, cnb-1, F55C10.5, mes-4, knl-2, elpc-4, C26B2.7, rpl-6, cox-4, ben-1, bca-2,
Y116A8C.30, tctn-1, cyc-2.1, kin-19, hsp-16.49, hsp-16.11, ntl-2.1, B0286.1, K07C5.13, rpl-13A, lias-1, exo-3, pabp-2, marc-3, vps-72, C17E4.11, crls-1, bra-2, F23H11.5, ftt-2, rps-27A, snr-1, Y116A8C.43, vha-15, frm-10,
aipl-1, ndab-2, rpl-30, pod-2, pab-1, W09B6.4, lin-61, bub-1, rpl-5, col-38, ddx-10, eif-3.J, gsox-1, R07E4.5, R07E4.3, duo-3, rpn-1, ribo-1, rpl-21, C14B9.10, sti-1, che-14, kat-1, kars-1, fzo-1,
wrt-5, pcn-1, wrb-1, Y50D4A.6, eel-1, utp-14, fau-1, rpl-41.2, rpl-41.1, rpl-39, gnrr-1, C26F1.3, sqd-1, rbpl-1, edc-4, cox-7C, F26E4.4, F38A1.8, wwp-1, npp-12, Y71F9B.2, T23H2.3, mars-1, F59A6.11, F58B3.6,
rpoa-12, pas-1, tram-1, C24F3.2, ZK154.6, ZK154.5, Y92H12BR.3, Y92H12BR.2, ksr-2, gtbp-1, glt-3, K08F4.3, rpt-3, Y39E4B.6, vha-19, set-21, rpl-7A, sars-2, jtr-1, Y77E11A.7, malt-1, ceh-38, mrps-21, jmjd-1.2, F29B9.11,
rpl-7, rab-11.1, rpl-35A, farl-11, syx-5, F55A11.1, daf-31, K07H8.2, nucl-1, nduf-7, K08F9.4, K08F9.1, puf-12, pas-7, meic-1, T14B4.9, T14B4.3, ari-1.4, mif-1, pbs-1, K08D12.3, K07C5.3, lips-15, ceh-100, F23C8.14,
snf-10, F36A2.7, hsp-16.1, F43G6.8, nrde-2, atad-3, fahd-1, ZK688.5, gtf-2H4, rbr-2, ugt-34, tut-2, nra-2, lin-53, mtx-1, dnj-12, hat-1, M03C11.3, dolk-1, usp-3, rps-6, hmg-1.2, supr-1, dnj-28, Y57G11C.22,
mau-2, klp-13, snx-3, rad-54.L, C55C3.8, vha-10, ttr-20, ama-1, cyn-7, cit-1.2, cit-1.1, bath-36, hel-1, C26D10.4, erp-44.1, ucr-2.1, nmat-1, egl-30, C53H9.4, mrpl-15, kgb-1, T07A9.12, ilkp-1, cul-5, F33A8.4,
Y59A8B.24, mys-4, Y62E10A.3, mask-1, rpl-34, ppm-1.H, gphr-1, gex-4, ima-3, R02F2.1, lst-4, exo-1, ccar-1, knl-1, C02F5.2, C02F5.10, exos-8, arf-5, ifg-1, M110.3, bbs-9, tag-115, rpl-12, lin-54, aakg-5,
unc-40, rpn-12, rad-23, npp-7, btf-1, unc-16, ZK1098.12, eef-1A.2, tin-9.2, exos-4.1, dli-1, Y57G11C.43, pcbd-1, hrde-4, gar-2, F47D12.9, ubr-5, F29D10.1, rps-3, sna-3, vha-4, T01H3.5, mrpl-9, kin-3, siah-1,
mig-38, F40F11.3, thum-1, rpl-38, ZK1053.2, nop-1, nono-1, trap-1, pir-2, mek-5, mct-2, mct-1, C37A2.8, san-1, rps-10, ZC328.5, tmem-39, rpt-4, pdi-6, nfyc-1, sur-2, hinf-1, F22D3.4, rps-15A, polh-1,
F53A3.7, unc-116, hlh-11, sdha-1, sdhb-1, cup-15, eelo-2, spk-1, rheb-1, B0464.9, gst-43, copa-1, tbb-1, rib-2, exos-1, aps-2, vps-25, toe-4, rsp-7, lact-3, snu-13, ndua-5, rpt-1, fbxb-58, zip-2,
C34C12.8, mrpl-40, attf-3, F54C4.4, cct-6, alh-9, top-2, npp-3, sumv-2, Y61A9LA.10, Y45G5AL.1, F54D11.4, akir-1, gclm-1, F26F2.8, F26F2.7, rpsa-1, rbg-3, Y105C5A.1, B0393.8, ile-1, ZK643.5, ZK643.2, ufd-2, cct-3,
F54A3.6, thoc-7, rpl-29, B0513.4, rpl-11.2, epg-7, rpl-13, pges-2, iars-1, rps-15, ahsa-1, F36A2.9, C01G10.7, vps-60, F41E6.15, nurf-1, kbp-3, bet-2, W03H9.2, nrde-4, mdt-26, ift-43, hex-3, fut-3, fbxb-85,
tmie-1, tag-353, sds-22, cup-2, cec-3, T09A5.15, wip-1, oga-1, larp-1, swsn-7, puf-9, atat-2, nbet-1, Y59E9AL.36, clec-9, nhr-76, xrn-2, rpl-37A, crh-2, bop-1, ubxn-3, par-5, cah-1, M117.3, C36E6.2,
swp-1, rpl-23, rsp-6, eat-16, C33H5.13, xnp-1, Y80D4G.2, T28B8.1, sri-5, rsr-1, enu-3.5, cec-7, ymel-1, mbf-1, ins-39, nse-4, rsp-2, rsp-1, Y57G11C.8, rpl-17, aps-3, Y48G8AL.7, misc-1, Y17D7B.4, B0432.10
